# PMC4978967-srep31014.nxml--DE Genes With Neighbouring DM Region DMPK

Organism: Homo sapiens
Source: Enrichr library Rummagene kinases
Set type: gene sets mined from supplementary tables of open-access papers
Resource: https://rummagene.com/

Genes (11):
STARD10, TKFC, PHYHD1, THBS2, GADD45B, PYCR1, SDR42E1, CENPM, CA5A, VIPR2, EIF5

Study: PMC4978967
